microRNA set: GO0021542 dentate gyrus development
Species: Homo sapiens
Database: miEAA, miRWalk GO mature

microRNAs (65):
hsa-let-7a-5p, hsa-let-7b, hsa-let-7b-5p, hsa-miR-101-3p, hsa-miR-103a-3p, hsa-mir-106a, hsa-mir-106b, hsa-miR-106b-5p, hsa-miR-107, hsa-miR-1229-3p, hsa-miR-124-3p, hsa-miR-125b-5p, hsa-miR-129-5p, hsa-miR-1303, hsa-miR-137-3p, hsa-miR-141-3p, hsa-miR-144-3p, hsa-miR-148b-3p, hsa-miR-16-5p, hsa-miR-17-5p, hsa-miR-181a-5p, hsa-miR-181b-5p, hsa-miR-185-5p, hsa-miR-18a-5p, hsa-miR-191-5p,
hsa-miR-193b-3p, hsa-miR-195-5p, hsa-miR-19a-3p, hsa-miR-19b-3p, hsa-miR-203a-3p, hsa-miR-20a-5p, hsa-miR-21-5p, hsa-miR-214-3p, hsa-miR-216a-5p, hsa-miR-217-5p, hsa-miR-218-5p, hsa-miR-22-3p, hsa-miR-221-3p, hsa-miR-222-3p, hsa-miR-23a-3p, hsa-miR-23b-3p, hsa-miR-26a-5p, hsa-miR-26b-5p, hsa-miR-29a-3p, hsa-miR-29b-3p, hsa-miR-29c-3p, hsa-miR-30a-3p, hsa-miR-30a-5p, hsa-miR-335-5p, hsa-miR-34a-5p,
hsa-miR-34b-3p, hsa-miR-34b-5p, hsa-miR-424-5p, hsa-miR-449a, hsa-miR-449b-5p, hsa-miR-494-3p, hsa-miR-504-5p, hsa-miR-519a-3p, hsa-miR-519c-3p, hsa-miR-519d-3p, hsa-miR-615-3p, hsa-miR-7-5p, hsa-miR-877-5p, hsa-miR-92b-3p, hsa-miR-93-5p
